Mouse 214 L5/6 IT CTX
Mus musculus, Enrichr library Allen Brain Atlas 10x scRNA 2021

Set type: marker genes of a cell type
Resource: https://portal.brain-map.org/

Up-regulated or higher (17):
- Drg1 (developmentally regulated GTP binding protein 1)
- Hrh3 (histamine receptor H3)
- Pabpc1 (poly(A) binding protein, cytoplasmic 1)
- Vps8 (VPS8 CORVET complex subunit)
- Mapk3 (mitogen-activated protein kinase 3)
- Gmcl1 (germ cell-less, spermatogenesis associated 1)
- 4921511C10Rik (RIKEN cDNA 4921511C10 gene)
- Tmem50a (transmembrane protein 50A)
- Gm20642 (predicted gene 20642)
- GM26518
- Lcorl (ligand dependent nuclear receptor corepressor-like)
- Mettl15 (methyltransferase like 15)
- Gm44511
- Tsc1 (TSC complex subunit 1)
- Gm45435
- Ppp1r11 (protein phosphatase 1, regulatory inhibitor subunit 11)
- Gm26916

Down-regulated or lower (14):
- Rpl30 (ribosomal protein L30)
- Trim37 (tripartite motif-containing 37)
- Cox14 (cytochrome c oxidase assembly protein 14)
- Cplx1 (complexin 1)
- Fgf13 (fibroblast growth factor 13)
- Luzp1 (leucine zipper protein 1)
- Zfp385b (zinc finger protein 385B)
- Gm4131 (predicted gene 4131)
- Ubl3 (ubiquitin-like 3)
- Rpl28 (ribosomal protein L28)
- Syne1 (spectrin repeat containing, nuclear envelope 1)
- Slc24a2 (solute carrier family 24 (sodium/potassium/calcium exchanger), member 2)
- Dscaml1 (DS cell adhesion molecule like 1)
- Runx1t1 (RUNX1 translocation partner 1)
